primary autosomal recessive microcephaly 20
Homo sapiens, Alliance of Genome Resources disease annotations

A primary autosomal recessive microcephaly that has material basis in homozygous or compound heterozygous mutation in the KIF14 gene on chromosome 1q31.

Identifier: DOID:0051031
Synonyms: MCPH20
Parent terms: is a autosomal recessive primary microcephaly
Evidence codes: IAGP association of genotype and phenotype

Associated genes (1):
- KIF14 (kinesin family member 14): implicated, IAGP
